# DA9

Organism: Caenorhabditis elegans
Source: WormBase anatomy annotations

Ventral cord motor neurons, innervate dorsal muscles

Genes expressed here (37):
- nlp-21 (Neuropeptide-Like Protein): enriched, WBPaper00061340; WBPaper00061651; WBPaper00065841; 1 more
- unc-8 (Degenerin unc-8): WBPaper00060815 | enriched, WBPaper00061340; WBPaper00061651; WBPaper00065841
- sra-36 (G_PROTEIN_RECEP_F1_2 domain-containing protein): WBPaper00051453; WBPaper00053510 | enriched, WBPaper00065841; WBPaper00066550
- egl-5 (Homeobox protein egl-5): WBPaper00060123; WBPaper00062521 | enriched, WBPaper00061651; WBPaper00065841; WBPaper00066550
- Y47A7.2 (Venom polypeptide): enriched, WBPaper00061340; WBPaper00061651; WBPaper00065841; 1 more
- coq-8 (Atypical kinase coq-8, mitochondrial): WBPaper00027036
- mig-13 (Abnormal cell migration protein 13): WBPaper00003594; WBPaper00037965; WBPaper00051453 | enriched, WBPaper00061340; WBPaper00061651; WBPaper00065841
- itr-1 (Inositol 1,4,5-trisphosphate receptor itr-1): WBPaper00051453 | enriched, WBPaper00065841; WBPaper00066550
- sbt-1 (Neuroendocrine protein 7B2): enriched, WBPaper00061340; WBPaper00066550
- srd-4 (G protein-coupled receptor): WBPaper00053510
- rap-2 (small monomeric GTPase): WBPaper00054962
- acr-2 (Acetylcholine receptor subunit beta-type acr-2): WBPaper00060815 | enriched, WBPaper00061340; WBPaper00061651; WBPaper00065841
- kvs-4 (BTB domain-containing protein;putative voltage-gated potassium channel subunit kvs-4): WBPaper00049107
- seb-3 (G_PROTEIN_RECEP_F2_4 domain-containing protein): enriched, WBPaper00061340; WBPaper00061651; WBPaper00065841; 1 more
- srb-16 (Serpentine receptor class beta-16): WBPaper00053510
- unc-53 (Adapter protein unc-53;Calponin-homology (CH) domain-containing protein): WBPaper00005353 | enriched, WBPaper00061651
- ser-2 (G-protein coupled receptors family 1 profile domain-containing protein;Tyramine receptor Ser-2): WBPaper00006180; WBPaper00060815
- C06E7.2 (uncharacterized protein): enriched, WBPaper00061340; WBPaper00061651; WBPaper00065841; 1 more
- R12B2.8 (ORF6): enriched, WBPaper00061340; WBPaper00061651; WBPaper00066550
- ptl-1 (Microtubule-associated protein): WBPaper00032203
- glr-4 (GLutamate Receptor family (AMPA)): WBPaper00051453 | enriched, WBPaper00065841; WBPaper00066550
- twk-49 (Potassium channel domain-containing protein): enriched, WBPaper00061340; WBPaper00061651; WBPaper00065841; 1 more
- C29H12.6 (uncharacterized protein): enriched, WBPaper00061340; WBPaper00066550
- avr-15 (Ig-like domain-containing protein;Neurotransmitter-gated ion-channel transmembrane domain-containing protein): WBPaper00002920
- ceh-48 (One cut domain family member): WBPaper00060123 | enriched, WBPaper00061340
- sng-1 (Synaptogyrin homolog 1): WBPaper00039786 | enriched, WBPaper00061340
- sprr-2 (Sex peptide receptor-related protein 2): enriched, WBPaper00065841 | uncertain, WBPaper00056242
- ace-2 (Carboxylic ester hydrolase): WBPaper00049020
- unc-62 (Homeobox protein unc-62): WBPaper00060123 | enriched, WBPaper00061340; WBPaper00061651; WBPaper00065841
- ceh-44 (Homeobox protein cut-like ceh-44): WBPaper00060123 | enriched, WBPaper00061340
- plx-1 (Sema domain-containing protein): WBPaper00042107
- unc-17 (Vesicular acetylcholine transporter unc-17): WBPaper00049020 | enriched, WBPaper00061340; WBPaper00061651; WBPaper00065841
- T14B4.8 (ANAPC4_WD40 domain-containing protein;DPPIV_N domain-containing protein): enriched, WBPaper00061340; WBPaper00061651; WBPaper00066550
- cho-1 (High-affinity choline transporter 1): WBPaper00049020 | enriched, WBPaper00061651; WBPaper00065841
- nmgp-1 (Neuronal Membrane GlycoProtein): WBPaper00062210
- lin-41 (Protein lin-41): WBPaper00061922
- unc-4 (Homeobox protein unc-4): WBPaper00060123 | enriched, WBPaper00061340; WBPaper00061651; WBPaper00065841

Genes expressed here: WBPaper00060123 (15):
- ceh-100 (Homeobox domain-containing protein)
- ceh-18 (Homeobox protein ceh-18;POU domain protein)
- ceh-20 (Homeobox protein ceh-20)
- ceh-21 (Homeobox protein ceh-21)
- ceh-30 (Homeobox protein ceh-30)
- ceh-38 (Homeobox protein ceh-38;One cut domain family member)
- ceh-39 (Homeobox protein ceh-39)
- ceh-41 (Homeobox domain-containing protein)
- ceh-58 (Homeobox domain-containing protein)
- ceh-74 (Homeobox domain-containing protein)
- ceh-82 (Homeobox domain-containing protein)
- ceh-88 (Homeobox domain-containing protein)
- ceh-89 (Homeodomain-only protein)
- nsy-7 (Transcription factor nsy-7)
- zfh-2 (Zinc Finger and Homeobox;Zinc finger homeobox protein 4;Zinc finger protein)

Genes expressed here: enriched, WBPaper00061340 (308):
aak-1, abhd-14, abts-3, abu-4, acr-12, acy-1, adr-1, aex-3, apd-3, apm-3, aqp-8, arrd-17, arrd-18, arrd-28, arrd-6, asp-4, atat-2, atf-2, atgp-1, B0491.6, bkip-1, C03A3.1, C03H5.6, C05E11.3, C09F5.3,
C11H1.7, C13F10.1, C14A11.6, C14B4.2, C16E9.2, C17E4.10, C17H12.10, C24H12.1, C27D6.3, C31H5.5, C39D10.11, C50E3.6, C54E10.6, C54G4.5, C56G2.4, cah-6, calf-1, calm-1, cccp-1, ccdc-149, cdh-4, ces-1, cest-26, cest-3, cgef-1,
cnd-1, cnnm-3, col-90, cpg-8, ctsa-1.1, cutl-15, cwn-1, cwn-2, cysl-1, dgn-1, dma-1, dmsr-4, eak-3, eak-6, egl-21, elt-1, F07A5.4, F08G12.5, F09G8.5, F10E7.9, F11C1.7, F11F1.1, F11F1.8, F15D4.4, F15G9.1,
F15G9.5, F15G9.6, F16B3.3, F16B4.7, F21A9.2, F26F12.3, F28E10.1, F32B5.7, F32D1.3, F32D8.15, F32D8.8, F33E2.10, F36H9.7, F37D6.3, F38B2.4, F38B6.6, F39B2.3, F41C3.7, F42A9.9, F43G6.4, F46C5.2, F46H5.3, F52B10.3, F55C10.5, F56F10.2,
F59B2.9, F59F5.5, far-1, far-2, fbxa-152, fbxa-167, fbxb-105, fbxb-42, fbxb-43, fbxc-48, feh-1, frm-10, frm-3, frm-8, frpr-16, gar-3, glb-15, glr-5, gly-2, gpn-1, gtnt-48, gtnt-49, H37A05.4, hil-7, hint-3,
his-37, his-41, hlh-32, hot-1, hpo-36, hum-5, ida-1, iglr-3, ilys-4, ipla-7, jac-1, jip-1, jkk-1, K05G3.1, K07F5.12, K08C7.1, K08E7.6, K10B4.1, K10G9.2, kca-1, kpc-1, lbp-1, lbp-3, lec-3, lgc-30,
lgc-33, lgc-46, lgc-47, lim-9, lin-14, lon-2, lron-10, lron-11, lron-9, M03F4.6, M176.5, M195.2, M60.7, magu-3, max-1, mcp-1, mcu-1, mec-7, mihp-1, mnr-1, mps-2, msa-1, msh-5, ncs-3, ndx-1,
ngn-1, nhx-5, nlp-57, nmtn-1, npr-2, nrsn-1, nssp-70, nssp-84, oig-1, ora-1, oxy-5, pacs-1, parg-2, pde-4, pes-7, pfn-1, pgal-1, pghm-1, phac-1, pitr-4, plst-1, plx-2, pmp-3, ppk-2, prkl-1,
ptp-3, ptrg-1, puf-7, pxn-1, R02F2.1, R04B3.2, R10E12.2, R74.8, rab-37, rab-6.1, rbm-25, ric-19, ric-3, rimb-1, rpm-1, rpy-1, sad-1, sdn-1, sdz-10, slc-36.2, snn-1, snt-4, sod-5, spe-47, sphr-1,
spig-12, sqt-2, srlf-10, srlf-9, srm-6, srxa-1, ssq-1, stg-2, sto-2, strl-1, sulp-8, svop-1, syd-1, T04B8.1, T04F8.9, T05F1.11, T07D10.1, T10B10.4, T19C4.5, T23F2.3, T25F10.3, T27E4.1, T28D9.1, tag-196, tbc-16,
tbc-7, tig-2, tmem-132, tppp-1, ttyh-1, uev-1, ugt-50, unc-10, unc-104, unc-14, unc-24, unc-25, unc-37, unc-38, unc-40, unc-46, unc-5, unc-69, unc-71, vab-7, vps-15, W01C8.5, W05H12.2, W08A12.3, W09G12.9,
wrk-1, Y106G6G.4, Y116A8C.38, Y116A8C.469, Y116F11A.6, Y17D7C.6, Y25C1A.2, Y34D9A.8, Y38H6A.5, Y39B6A.7, Y43B11AL.1, Y45F3A.1, Y47D9A.5, Y49E10.16, Y51H4A.1, Y54E10BL.3, Y55B1AR.2, Y57G11C.22, Y64G10A.7, Y66C5A.1, Y67A10A.3, Y73F8A.5, Y92H12BM.1, ZC443.3, ZC449.4,
ZC487.1, ZC581.10, ZC8.6, ZK1010.10, ZK287.1, ZK721.3, ZK792.7, ZK813.4

Genes expressed here: enriched, WBPaper00061340; WBPaper00065841 (46):
- iglr-1 (Ig-like domain-containing protein)
- cest-19 (Carboxylesterase type B domain-containing protein)
- C26D10.6 (G protein)
- sod-4 (Extracellular superoxide dismutase;Superoxide dismutase)
- F02A9.7 (CX domain-containing protein)
- hot-8 (Protein quiver)
- Y53F4B.12 (Amino acid permease/ SLC12A domain-containing protein)
- acr-9 (AcetylCholine Receptor)
- nssp-12 (Neuropeptide-Like Protein)
- EGAP4.1 (uncharacterized protein)
- twk-39 (Potassium channel domain-containing protein)
- H43I07.4 (uncharacterized protein)
- F11C1.10 (Photosystem reaction center subunit H)
- K09F6.13 (Nuclear receptor domain-containing protein)
- ccb-2 (SH3 domain-containing protein)
- F21D5.9 (C2H2-type domain-containing protein)
- ZC581.3 (CPG4 domain-containing protein)
- flp-11 (SPLDEEDFAPESPLQ-amide)
- F22F1.2 (non-specific serine/threonine protein kinase)
- F38G1.3 (Protein quiver)
- C44H4.6 (Protein kinase domain-containing protein)
- mec-9 (Kunitz/Bovine pancreatic trypsin inhibitor domain protein)
- asp-9 (Peptidase A1 domain-containing protein)
- gtnt-3 (Glycosyltransferase family 92 protein)
- vab-23 (C4H2-type domain-containing protein)
- ZK673.11 (Protein aurora borealis)
- mab-5 (Homeobox protein mab-5)
- nlp-15 (Neuropeptide-Like Protein)
- twk-29 (Potassium channel domain-containing protein)
- dmsr-5 (G-protein coupled receptors family 1 profile domain-containing protein)
- F11C1.4 (Lipid droplet-associated hydrolase)
- cha-1 (Choline O-acetyltransferase)
- lurp-1 (UPAR/Ly6 domain-containing protein)
- del-1 (Amiloride-sensitive sodium channel subunit alpha;Degenerin del-1)
- unc-6 (Netrin unc-6)
- M03E7.1 (Major sperm protein)
- C17D12.5 (UBC core domain-containing protein)
- unc-75 (RRM domain-containing protein)
- gbb-1 (G-protein coupled receptors family 3 profile domain-containing protein;Gamma-aminobutyric acid type B receptor subunit 1)
- arrd-26 (Arrestin C-terminal-like domain-containing protein)
- acr-14 (AcetylCholine Receptor)
- F08D12.12 (RING-type domain-containing protein)
- B0563.18 (Transposase)
- lgc-37 (Ligand-Gated ion Channel)
- ztf-26 (C2H2-type domain-containing protein)
- bar-1 (Beta-catenin/armadillo-related protein 1)

Genes expressed here: enriched, WBPaper00061340; WBPaper00061651 (54):
- ben-1 (Tubulin beta chain)
- C08G9.1 (Activin_recp domain-containing protein)
- C24A3.2 (Neuropeptide-like peptide 36)
- C50D2.6 (CPG4 domain-containing protein)
- cdka-1 (Cyclin-dependent kinase 5 activator 1)
- cla-1 (Protein clarinet)
- clip-1 (CAP-Gly domain-containing linker protein 1 homolog)
- cpx-1 (Putative complexin-1)
- exc-7 (RRM domain-containing protein)
- F32B4.5 (KCTD8/12/16 H1 domain-containing protein)
- F43C9.2 (Calmodulin;EF-hand domain-containing protein)
- F53B1.3 (Conserved plasma membrane protein)
- F57B7.2 (SCP domain-containing protein)
- frm-1 (Moesin/ezrin/radixin homolog 1)
- frpr-13 (G-protein coupled receptors family 1 profile domain-containing protein)
- gcy-28 (Receptor-type guanylate cyclase gcy-28)
- gdi-1 (Rab GDP dissociation inhibitor)
- goa-1 (Guanine nucleotide-binding protein G(o) subunit alpha)
- gpc-2 (G protein gamma domain-containing protein)
- gpr-158 (G-protein coupled receptors family 3 profile domain-containing protein)
- H11E01.3 (Serine-rich adhesin for platelets;Serine/arginine repetitive matrix protein 2)
- lfi-1 (Rootletin-like coiled-coil domain-containing protein)
- lntl-1 (LIN-24 (Twenty-four) Like)
- mbl-1 (Muscleblind-like protein)
- mfsd-6 (Major facilitator superfamily associated domain-containing protein)
- mpz-1 (PDZ domain-containing protein)
- ncs-2 (Neuronal calcium sensor 2)
- nlf-1 (NCA Localization Factor)
- nrx-1 (Neurexin-3-beta)
- nssp-57 (TransThyretin-Related family domain)
- nssp-60 (UPF0506 domain-containing protein)
- pfk-1.1 (ATP-dependent 6-phosphofructokinase 1)
- rab-3 (Ras-related protein Rab-3)
- ric-4 (Synaptosomal-associated protein)
- sax-7 (Fibronectin type-III domain-containing protein;Neuroglian)
- snt-1 (C2 domain-containing protein;Synaptotagmin-1)
- T01C1.4 (Ovule protein)
- T10B5.4 (N-acetyltransferase domain-containing protein;aralkylamine N-acetyltransferase)
- tba-1 (Tubulin alpha chain)
- tent-5 (polynucleotide adenylyltransferase)
- tpan-1 (Antitoxin)
- ttbk-7 (Protein kinase domain-containing protein)
- unc-1 (Band 7 domain-containing protein;Protein unc-1)
- unc-115 (Actin-binding lim zn-finger protein limatin involved in axon guidance)
- unc-13 (Phorbol ester/diacylglycerol-binding protein unc-13;Protein kinase C)
- unc-18 (Acetylcholine regulator unc-18)
- unc-2 (Voltage-dependent calcium channel type A subunit alpha-1)
- unc-76 (MitMem_reg domain-containing protein;UNC-76)
- unc-79 (Uncoordinated protein 79)
- unc-9 (Innexin;Innexin unc-9)
- W02C12.2 (CX3C2 protein;Proteolipid protein 2)
- W05H12.1 (Activin_recp domain-containing protein)
- Y54G2A.26 (Ashwin;Histone acetyltransferase)
- Y97E10C.1 (uncharacterized protein)

Genes expressed here: enriched, WBPaper00061340; WBPaper00061651; WBPaper00065841 (64):
twk-48, sto-6, F29B9.12, twk-46, K09F6.9, Y55B1BR.6, F47D12.3, glb-22, F08G5.3, nssp-78, lin-39, K09F6.10, AH9.6, ttr-52, unc-58, F02A9.1, agr-1, tsp-7, unc-77, nanp-1, mig-1, H14E04.2, nssp-20, rhgf-1, cle-1,
K07C11.7, unc-41, acc-4, nlp-9, ZK1067.4, hecw-1, Y53F4B.51, unc-3, gab-1, zyx-1, Y119C1B.3, cutl-19, tag-180, madd-4, hot-2, gopc-1, oig-5, ZK757.2, twk-43, Y54E2A.10, F45E1.1, ZC155.2, F08F3.1, mab-9, twk-7,
jnk-1, K01A11.1, tag-68, unc-80, C13A2.12, gbb-2, twk-17, twk-30, K09E4.4, lgc-31, Y72A10A.1, F54E4.4, twk-13, lron-14

Genes expressed here: enriched, WBPaper00061340; WBPaper00065841; WBPaper00066550 (4):
- lron-5 (LRRCT domain-containing protein)
- hlh-17 (Helix-loop-helix protein 17)
- flp-18 (SVPGVLRF-amide 3)
- zag-1 (Zinc finger E-box-binding homeobox protein zag-1)

Genes expressed here: enriched, WBPaper00061651; WBPaper00065841; WBPaper00066550 (23):
K10D6.4, exp-1, F53A2.1, K10C9.1, B0207.10, anp-1, nssp-66, lgc-35, glb-30, acr-20, unc-55, Y51H7BR.4, ckr-2, flp-4, F53F8.6, flp-12, F55C12.4, C45G9.8, ZK757.1, F49F1.14, kcnl-1, nssp-10, C18G1.1

Genes expressed here: enriched, WBPaper00061651 (94):
cnb-1 lron-3 fat-1 cka-2 tbb-2 rig-6 cal-2 ZK1320.13 casy-1 hsp-25 snb-1 soem-1 oaz-1 F07H5.5 tpa-1 mvk-1 unc-68 ilcr-1 unc-52 pck-1 Y43F8B.2 cmd-1 rplp-0 hil-2 rhgf-2
tba-2 unc-54 gpd-2 cox-6C mca-3 tax-6 vdac-1 gsa-1 his-72 unc-97 unc-70 pck-2 his-24 H06I04.6 eat-6 gpb-1 enol-1 drap-1 F38B6.2 unc-44 spc-1 nlp-53 ret-1 txt-13 chdp-1
rig-4 hmg-1.1 aqp-2 F13E9.11 ftt-2 blos-2 ND4 saeg-1 rrn-3.1 tns-1 mec-12 rol-6 dhs-17 R107.5 F19C6.2 kin-2 lin-15B rrn-3.56 lep-5 dmsr-1 kin-1 arrd-19 unc-64 F35A5.8 sup-1
twf-2 mbk-2 ldb-1 npr-16 anc-1 rig-3 T01G1.2 myrf-1 rho-1 MTCE.7 C30E1.9 clp-1 aldo-1 F38B6.17 T04C9.1 F47F2.1 lin-15A C53C7.5 hsp-70

Genes expressed here: enriched, WBPaper00061651; WBPaper00065841 (28):
C02B10.3, clc-3, dop-1, F46C8.3, F52A8.3, gar-2, hex-1, kvs-1, nlp-13, nlr-1, npr-37, npr-5, pqn-52, R10E11.5, rskd-1, smp-1, syg-2, T05H10.8, T13H5.1, T19C3.3, T28D6.5, twk-35, twk-40, unc-129, unc-82,
VM106R.1, zig-8, ZK622.5

Genes expressed here: enriched, WBPaper00061651; WBPaper00066550 (4):
nab-1, pkg-2, ND6, R13H4.5

Genes expressed here: enriched, WBPaper00065841 (136):
acr-17 acr-19 acr-24 acs-2 acs-20 acs-24 amt-3 asic-1 B0207.9 bnc-1 bus-6 C01C4.3 C02F5.10 C15F1.2 C18B2.2 C24A3.10 C24H12.2 C25A6.1 C26G2.2 C46F2.1 C47E12.12 C47E8.3 C54G7.1 ceh-12 ceh-13
clec-142 clec-250 cog-1 col-130 col-68 cpd-2 cpg-7 cut-3 cutl-16 cutl-23 cyts-1 D2007.2 dbl-1 del-9 dmsr-8 dop-3 dop-5 eff-1 F08G5.19 F10C2.3 F14B4.1 F22B5.4 F23C8.13 F55C5.6 fbxb-67
fbxb-69 flp-20 flp-32 frpr-19 frpr-5 gem-4 glb-21 glb-7 gnrr-1 gnrr-4 gpdh-1 gst-35 H08M01.1 hhat-1 hot-6 hpo-30 K01A11.8 K03H6.5 K05F6.4 K09F6.14 K09F6.15 K09F6.6 K10H10.6 let-756 lgc-36
lgc-38 lgc-4 lgc-57 lin-2 linc-35 marc-5 mctp-1 mec-1 mgl-3 mom-5 ncam-1 ndnf-1 nep-21 nep-26 nlg-1 npr-7 nssp-51 oac-59 poml-2 pry-1 pugs-6 R07D5.2 rrc-1 rsa-2 sdz-26
sfrp-1 smd-1 spe-9 sra-33 srab-26 srb-17 syg-1 T05C1.2 T05E11.7 T08G5.13 T10C6.7 T23G4.2 T25B9.3 talp-3 tlp-1 tmc-1 trhr-1 trp-1 ugt-65 unc-49 vab-1 vnut-1 Y18H1A.18 Y22D7AL.16 Y32F6A.4
Y37F4.1 Y46D2A.1 Y46D2A.3 Y46D2A.6 Y47D7A.2 Y57G11C.20 Y73E7A.3 Y92H12BL.4 zig-10 ZK54.3 ZK849.1

Genes expressed here: enriched, WBPaper00065841; WBPaper00066550 (30):
- B0244.4 (G-protein coupled receptors family 1 profile domain-containing protein;G_PROTEIN_RECEP_F1_2 domain-containing protein;Putative G-protein coupled receptor B0244.4)
- B0563.6 (G-protein coupled receptors family 1 profile domain-containing protein;putative G-protein coupled receptor B0563.6)
- cal-8 (EF-hand domain-containing protein)
- F20A1.2 (G-protein coupled receptors family 1 profile domain-containing protein)
- F52D10.4 (G-protein coupled receptors family 1 profile domain-containing protein)
- F59A6.2 (50S ribosomal protein L29)
- F59A7.14 (ORF3)
- flp-27 (EASAFGDIIGELKGKGLGGRMRF-amide)
- frpr-17 (G-protein coupled receptors family 1 profile domain-containing protein)
- frpr-4 (G-protein coupled receptors family 1 profile domain-containing protein)
- glb-32 (Globin domain-containing protein)
- gmap-2 (GM2 Activator Protein family member)
- gnrr-2 (G-protein coupled receptors family 1 profile domain-containing protein)
- gtnt-51 (Glycosyltransferase family 92 protein)
- K03A1.4 (EF-hand domain-containing protein)
- lge-1 (Glycosyltransferase-like protein LARGE)
- M01E5.1 (pseudo)
- mans-2 (Mannosyl-oligosaccharide 1,2-alpha-mannosidase mans-2)
- nlp-11 (Neuropeptide-like peptide 11)
- nlp-58 (Neuropeptide-Like Protein)
- nlp-69 (Neuropeptide-Like Protein)
- npr-1 (Neuropeptide receptor npr-1)
- nssp-11 (UPAR/Ly6 domain-containing protein)
- plr-1 (putative E3 ubiquitin-protein ligase plr-1)
- R13H4.6 (Lon proteolytic domain-containing protein)
- ser-6 (G-protein coupled receptors family 1 profile domain-containing protein)
- snf-11 (Transporter)
- sprp-4 (C2H2-type domain-containing protein)
- T21C9.11 (DUF4149 domain-containing protein)
- Y22D7AR.3 (Ovule protein)

Genes expressed here: enriched, WBPaper00066550 (57):
- acr-21 (AcetylCholine Receptor)
- B0563.7 (putative calcium-binding protein B0563.7)
- C38C3.4 (non-specific serine/threonine protein kinase)
- cepr-104.2 (Centrosomal protein CEP104 N-terminal domain-containing protein;DUF2040 domain-containing protein)
- clik-3 (CaLponIn-liKe proteins)
- cpg-22 (DOMON domain-containing protein)
- cpna-1 (Copine family protein 1)
- cutl-26 (ZP domain-containing protein)
- dyc-1 (Dystrophin-like protein 1)
- E02A10.3 (EF-hand domain-containing protein)
- efk-1 (Eukaryotic elongation factor 2 kinase)
- F40A3.4 (Envelope glycoprotein N)
- F56D6.17 (pseudo)
- F58A3.4 (Major sperm protein)
- F58H1.7 (Prohormone-4)
- F59A7.2 (Late embryogenesis abundant protein D-29-like)
- F59A7.5 (uncharacterized protein)
- F59C6.16 (Neuropeptide-Like Protein)
- flp-24 (VPSAGDMMVRF-amide)
- flp-26 (GGAGEPLAFSPDMLSLRF-amide)
- frpr-9 (G-protein coupled receptors family 1 profile domain-containing protein)
- gst-7 (putative glutathione S-transferase 7)
- gtr-1 (G_PROTEIN_RECEP_F1_2 domain-containing protein)
- hum-1 (Unconventional myosin-Ie)
- insc-1 (Protein inscuteable homologue C-terminal domain-containing protein)
- ipla-3 (Phospholipase A(2);phospholipase A2)
- K02F2.5 (Conserved secreted protein)
- kvs-2 (BTB domain-containing protein)
- mbr-1 (Mblk-1-related factor 1)
- mrg-1 (Mortality factor related protein 1)
- nhr-97 (Nuclear hormone receptor family member nhr-97)
- nlp-1 (Neuropeptide-like protein 1)
- nlp-51 (Neuropeptide-Like Protein)
- nssp-21 (neuronal small secreted protein)
- nssp-44 (Neuropeptide-Like Protein)
- nssp-53 (Neuropeptide-Like Protein)
- nssp-73 (Activin_recp domain-containing protein)
- pde-1 (Phosphodiesterase;putative 3',5'-cyclic phosphodiesterase pde-1)
- ptp-1 (Tyrosine-protein phosphatase 1)
- R01H2.7 (Calsyntenin-1-like)
- R04E5.7 (uncharacterized protein)
- sar-1 (Small COPII coat GTPase SAR1)
- sea-2 (Signal element on autosome protein 2)
- spi-4 (TIL domain-containing protein)
- spp-15 (Saposin B-type domain-containing protein)
- sto-4 (Stomatin-4)
- T16A9.3 (BTB domain-containing protein)
- T24F1.4 (EGF-like domain-containing protein)
- tap-1 (TGF-beta-activated kinase 1 and MAP3K7-binding protein 1)
- unc-103 (Cyclic nucleotide-binding domain-containing protein;Potassium voltage-gated channel unc-103)
- vsra-1 (Piwi domain-containing protein)
- Y43F8C.11 (G_PROTEIN_RECEP_F1_2 domain-containing protein)
- Y67D8C.9 (Aminopeptidase)
- ZC247.1 (63 kDa sperm flagellar membrane protein)
- ZC581.9 (Protein kinase domain-containing protein)
- ZK265.7 (NAM-associated domain-containing protein)
- ZK353.10 (Cell division protein FtsL)

Identifier: WBbt:0004857
Parent terms: is a DA neuron; is a preanal ganglion neuron
